Organism: Mus musculus
Source: Gene Ontology annotations
Aspect: biological process
Evidence codes: IBA biological aspect of ancestor; IEA electronic annotation; IGI genetic interaction; IMP mutant phenotype; ISO sequence orthology; ISS sequence or structural similarity; TAS traceable author statement

Genes annotated directly (16):
- Nos3 (nitric oxide synthase 3, endothelial cell): involved in, IEA; ISO
- Atp7a (ATPase, copper transporting, alpha polypeptide): acts upstream of or within, IMP PMID:16371425
- Apoa4 (apolipoprotein A-IV): involved in, IEA; ISO
- Mt3 (metallothionein 3): involved in, ISS; IEA; ISO
- Sod1 (superoxide dismutase 1, soluble): acts upstream of or within, IMP PMID:10436316; IMP PMID:10471451; IMP PMID:10679476; IGI with Fancc PMID:11493445; 7 more | involved in, ISS; IBA; ISO; IEA
- Nqo1 (NAD(P)H dehydrogenase, quinone 1): involved in, ISS; IEA; ISO
- Prdx1 (peroxiredoxin 1): acts upstream of or within, IMP PMID:16170382; IMP PMID:16880205 | involved in, IBA
- Prdx2 (peroxiredoxin 2): involved in, IMP PMID:20978343; IBA; IEA; ISO
- Mpo (myeloperoxidase): acts upstream of or within, IMP PMID:10085024
- Fancc (Fanconi anemia, complementation group C): acts upstream of or within, IGI with Sod1 PMID:11493445
- Sod2 (superoxide dismutase 2, mitochondrial): acts upstream of or within, IMP PMID:16873728 | involved in, ISO; IEA
- Sod3 (superoxide dismutase 3, extracellular): involved in, IBA; IEA; ISO
- Mb (myoglobin): involved in, ISS; IBA; ISO
- Ccs (copper chaperone for superoxide dismutase): involved in, IBA
- Cygb (cytoglobin): involved in, IMP PMID:34930834; ISS; ISO
- Park7 (Parkinson disease (autosomal recessive, early onset) 7): involved in, IEA; ISO

GO term: removal of superoxide radicals
Any process, acting at the cellular level, involved in removing superoxide radicals (O2-) from a cell or organism, e.g. by conversion to dioxygen (O2) and hydrogen peroxide (H2O2).
Identifier: GO:0019430
Synonyms: cellular detoxification of superoxide radicals; removal of O2-; removal of oxygen free radicals
Parent terms: is a superoxide metabolic process; is a cellular oxidant detoxification; part of cellular response to superoxide
